# wing vein L2

Organism: Drosophila melanogaster
Source: Alliance of Genome Resources curated wild-type expression

The second most anterior longitudinal vein of the wing blade.

Genes expressed here (7):
- dpp (decapentaplegic): (pupal stage, in situ reporter) PMID:15704110
- kni (knirps): (third instar larval stage, RNA in situ) PMID:9753669
- knrl (knirps-like): (third instar larval stage, RNA in situ) PMID:9753669
- nan (nanchung): (adult stage, in situ reporter) PMID:19874792
- nocte (no circadian temperature entrainment): (adult stage, in situ reporter) PMID:19874792
- per (period): (adult stage, in situ reporter) PMID:19874792
- rho (rhomboid): (larval stage, RNA in situ) PMID:8504935; (pupal stage, RNA in situ) PMID:8504935

Identifier: FBbt:00004760
Synonyms: fused second and third branches of radius; radius 2+3; wing veins R2+3
Parent terms: is a longitudinal vein
